Gene list: orbital cancer
Species: Homo sapiens
Database: Harmonizome dataset DISEASES Text-mining Gene-Disease Association Evidence Scores
Description: A bone cancer that is located_in the area behind the eye and derives_from the orbit or secondarily derives_from an adjacent source (eyelid, paranasal sinus, or intracranial compartment). It results_in the eye pushing forward causing a bulging of the eye called proptosis. (Human Disease Ontology, DOID_4143)
Set type: disease
Association: gene-disease associations from automated text-mining of biomedical literature
Measurement: association by text-mining

Genes (32):
NDUFA12, CD34, NCAM1, ENO2, SYP, RUNX1T1, FLT4, FLI1, MB, NAAA, IARS1, PIP, CD99, OAT, PRTN3, TIA1, KITLG, MYOG, GZMB, VIM, SCYL1, ACP3, TGFB2, KRT8, CD22,
NF1, KRT5, PDPN, ASRGL1, RHO, PROM1, SMUG1
